Organism: Mus musculus
Source: miEAA, miRWalk GO mature

microRNAs (2):
mmu-miR-17-5p, mmu-miR-223-3p

microRNA set: GO0005675 holo tfiih complex
